# sympathetic chain ganglion

Organism: Danio rerio
Source: ZFIN single-gene phenotypes, by affected structure or process
Aspect: zebrafish anatomy

Trunk ganglion which is part of a bilaterally paired set of sympathetic ganglia located anterior and lateral to the spinal cord.

Genes whose perturbation gives this phenotype (1):
- erbb3b (erb-b2 receptor tyrosine kinase 3b): (absent) erbb3b<wpr2e2/wpr2e2> ZDB-PUB-080602-12

Identifier: ZFA:0001556
Synonyms: paravertebral ganglion
Parent terms: is a trunk ganglion; part of sympathetic nervous system
